tricarboxylic acid transport
Saccharomyces cerevisiae S288C, Gene Ontology annotations

The directed movement of tricarboxylic acids into, out of or within a cell, or between cells, by means of some agent such as a transporter or pore.

Identifier: GO:0006842
Parent terms: is a carboxylic acid transport
Child terms with annotated genes: citrate transport (3); tricarboxylic acid transmembrane transport (3)
Aspect: biological process
Evidence codes: IDA direct assay

Genes annotated directly (1):
- YHM2 (Yhm2p): involved in, IDA PMID:9559855

Further genes annotated to more specific terms (2):
CTP1, MRX20
